Organism: Homo sapiens
Source: miEAA, miRWalk GO mature

microRNAs (41):
- hsa-miR-92a-3p
- hsa-miR-652-3p
- hsa-miR-505-3p
- hsa-miR-26a-5p
- hsa-miR-186-5p
- hsa-miR-324-3p
- hsa-miR-598-3p
- hsa-miR-124-3p
- hsa-miR-23b-3p
- hsa-miR-18a-5p
- hsa-miR-877-3p
- hsa-miR-34a-5p
- hsa-miR-17-5p
- hsa-miR-183-5p
- hsa-miR-15b-5p
- hsa-miR-30e-5p
- hsa-miR-221-3p
- hsa-miR-331-3p
- hsa-miR-330-5p
- hsa-miR-26b-5p
- hsa-miR-1260b
- hsa-miR-32-5p
- hsa-miR-149-5p
- hsa-miR-100-5p
- hsa-miR-151a-5p
- hsa-miR-320b
- hsa-miR-193b-3p
- hsa-miR-155-5p
- hsa-miR-378a-3p
- hsa-miR-615-3p
- hsa-miR-1227-3p
- hsa-miR-23a-3p
- hsa-miR-320a-3p
- hsa-miR-935
- hsa-miR-16-5p
- hsa-miR-29a-3p
- hsa-miR-1301-3p
- hsa-miR-103a-3p
- hsa-miR-342-3p
- hsa-miR-1914-5p
- hsa-miR-3663-3p

microRNA set: GO0005832 chaperonin containing t complex
